retinitis pigmentosa 69
Rattus norvegicus, Alliance of Genome Resources disease annotations

A retinitis pigmentosa that has material basis in mutation in the KIZ gene on chromosome 20p11.

Identifier: DOID:0110410
Synonyms: KIZ-related condition; KIZ-RELATED DISORDERS; KIZ-RELATED RETINOPATHY; RP69
Parent terms: is a autosomal recessive disease; is a retinitis pigmentosa
Evidence codes: IEA electronic annotation

Associated genes (1):
- Kiz (kizuna centrosomal protein): implicated via orthology, IEA based on KIZ (Hsa)
